# MAP kinase serine/threonine phosphatase activity

Organism: Mus musculus
Source: Gene Ontology annotations
Aspect: molecular function
Evidence codes: IEA electronic annotation; IMP mutant phenotype; ISO sequence orthology; ISS sequence or structural similarity

Catalysis of the reaction: MAP kinase threonine phosphate + H2O = MAP kinase threonine + phosphate and MAP kinase serine phosphate + H2O = MAP kinase serine + phosphate.

Genes annotated directly (2):
- Dusp4 (dual specificity phosphatase 4): enables, ISS; IEA; ISO
- Ppa1 (pyrophosphatase (inorganic) 1): enables, IMP PMID:23626709

Identifier: GO:1990439
Parent terms: is a protein serine/threonine phosphatase activity; is a MAP kinase phosphatase activity
